BL1053 (N4BP2)
Homo sapiens, Harmonizome dataset NURSA Protein Complexes

Set type: protein complex
Association: protein-protein complex associations by identification of protein in complex recovered using IP-MS
Measurement: protein complex by immuno-precipitation followed by mass spectrometry

Genes (252):
ACTB, ACTC1, ACTG1, ACTG2, ACTL6A, ALYREF, ANXA2, ARFIP1, ARHGEF2, ASS1, ATAD5, ATE1, BCLAF1, C4B, CCAR2, CCT2, CCT5, CCT8, CD2AP, CDC42BPA, CDC5L, CDSN, CEP170, CKAP5, CLTA,
CLTC, CNOT1, COPZ1, CSTA, CUL5, DARS1, DCD, DDB1, DDX10, DDX17, DDX21, DDX39A, DDX46, DDX5, DHX9, DIDO1, DKC1, DNAJA1, DOP1A, DSP, EEF1A1, EEF1A2, EEF1D, EEF1E1, EEF1G,
EIF2S1, EIF4A1, EIF4A2, ELOA, EPRS1, EXOSC4, EXOSC9, FASN, FHL2, FHL3, FLNA, FLNB, GAPDH, GATAD2A, GMPPA, GTF2F2, GTF2I, GTF3C1, GTF3C5, H1-1, H2AZ2, HNRNPA2B1, HNRNPD, HNRNPK, HNRNPM,
HNRNPR, HNRNPU, HRNR, HSD17B4, HSP90AA1, HSP90AB1, HSP90B1, HSPA1A, HSPA1B, HSPA1L, HSPA2, HSPA5, HSPA6, HSPA8, HSPB1, IARS1, IKZF3, ILF2, IMP3, INTS1, IQGAP1, ITGA6, KARS1, KIF23, KPNB1,
LARS1, LMNA, MAD1L1, MAGED2, MARS1, MATR3, MKI67, MOB1A, MON2, MPHOSPH10, MTREX, MYH9, MYL12B, MYL6, MYO3A, NACA, NACC1, NDRG1, NOL8, NOLC1, NOP56, NOP58, NPM1, NSRP1, NUCLEOLIN,
NUDC, NUDT5, NUMA1, OBSCN, PARP1, PBRM1, PCBP1, PCBP2, PCMT1, PCMTD1, PCMTD2, PHGDH, PLOD3, POLDIP3, POLR1A, POP1, PPIB, PRDX1, PRDX4, PRKAR2A, PRPF19, PUF60, PWP2, RAB14, RAB1A,
RAB37, RAB3GAP1, RAB5C, RACGAP1, RARS1, RAVER1, RBM25, RBM26, RBM39, RCN1, RFC1, RFC2, RFC3, RPA2, RPL10, RPL10A, RPL11, RPL13, RPL13A, RPL18, RPL18A, RPL19, RPL21, RPL22, RPL3,
RPL5, RPL6, RPL7, RPL7A, RPLP0, RPRD2, RPS14, RPS19, RPS2, RPS3, RPS3A, RPS4Y1, RPS8, RPS9, RUVBL1, RUVBL2, S100P, SAR1B, SCAF8, SCN9A, SF3B2, SF3B3, SHANK3, SHCBP1, SHROOM3,
SKIL, SLTM, SMARCA4, SMC3, SNRNP200, SRRM2, SRSF7, SUPT6H, SYNCRIP, TARDBP, TCOF1, THRAP3, TIGD6, TMPO, TOP1, TOP2A, TOP2B, TPM1, TPM3, TPR, TRA2A, TRIM24, TRIM28, TRIM33, TRIP13,
TUBA1B, TUBA1C, TUBA3E, TUBA4A, TUBB, TUBB2A, TUBB3, TUBB4B, TUBB6, TXN, U2AF1, U2AF2, UBA52, UBQLN1, UTP3, VIM, VTA1, WDR3, WDR5, WNK1, YBX1, YWHAB, YWHAE, YWHAG, YWHAQ,
YWHAZ, ZBED3
